Organism: Homo sapiens
Source: Rat Genome Database disease ontology annotations
Evidence codes: IAGP association of genotype and phenotype

Genes annotated directly (2):
- HSPB3 (heat shock protein family B (small) member 3): IAGP from ClinVar; IAGP from OMIM; IAGP from ClinVar PMID:25741868; 2 more
- IGHMBP2 (immunoglobulin mu DNA binding protein 2): IAGP from ClinVar PMID:25741868

Disease: autosomal dominant distal hereditary motor neuronopathy 4
A distal hereditary motor neuropathy that has material basis in heterozygous mutation in the HSPB3 gene on 5q11.2.
Identifier: DOID:0111209
Synonyms: DHMN2C; distal hereditary motor neuronopathy, Harding type IIC; distal hereditary motor neuronopathy type 2C; distal hereditary motor neuronopathy, type IIC; distal hereditary motor neuropathy, autosomal dominant 4; distal hereditary motor neuropathy, Harding type IIC
Parent terms: is a autosomal dominant distal hereditary motor neuronopathy
